Organism: Homo sapiens
Source: miEAA, miRPathDB WikiPathways mature

microRNAs (3):
- hsa-miR-181b-5p
- hsa-miR-34a-5p
- hsa-miR-98-5p

microRNA set: Osteoclast Signaling
